Organism: Homo sapiens
Source: GTRD 20.06 (part 1 of 3)
Method: at least one ChIP-seq meta-cluster of the factor in the promoter, -1000 to +100 bp from the transcription start site

Bound genes (6570):
A2M-AS1, AADAT, AAMP, AARS1, AARS2, AASDHPPT, ABAT, ABCA4, ABCA7, ABCB6, ABCB8, ABCB9, ABCC10, ABCC4, ABCC5-AS1, ABCC8, ABCD2, ABCE1, ABCF2, ABCF3, ABHD12, ABHD14A, ABHD15, ABHD2, ABI1,
ABI2, ABLIM1, ABLIM2, ABR, ABRACL, ABT1, ABTB2, ABTB3, AC000403.1, AC002456.1, AC004160.1, AC004223.2, AC004233.2, AC004241.4, AC004466.2, AC004771.4, AC004895.1, AC005224.1, AC005256.1, AC005392.3, AC005540.1, AC005606.2, AC005625.1, AC005736.2, AC005779.1,
AC005920.1, AC006026.3, AC006148.1, AC006238.1, AC006435.1, AC006449.1, AC006504.7, AC007029.1, AC007686.3, AC007731.3, AC007881.3, AC008406.3, AC008443.4, AC008572.1, AC008641.1, AC008655.2, AC008734.2, AC008750.5, AC008763.1, AC008764.7, AC008897.2, AC009061.1, AC009097.4, AC009113.2, AC009126.1,
AC009148.1, AC009403.2, AC009560.1, AC009812.1, AC009961.1, AC010198.1, AC010280.1, AC010327.5, AC010504.1, AC010735.2, AC010761.4, AC010761.6, AC010883.1, AC010980.1, AC010997.3, AC011445.2, AC011450.1, AC011518.1, AC011700.1, AC012313.7, AC012368.1, AC012508.2, AC012615.1, AC013403.2, AC013553.4,
AC013565.3, AC015795.1, AC015813.1, AC015813.4, AC015912.3, AC016876.3, AC018653.3, AC018730.1, AC019254.2, AC020658.5, AC020897.1, AC022001.3, AC022007.1, AC022146.2, AC022154.1, AC022509.4, AC022537.1, AC022916.1, AC022916.4, AC023347.1, AC023389.1, AC023509.3, AC023790.2, AC024267.6, AC024575.1,
AC024619.2, AC024884.2, AC025287.2, AC025370.1, AC025437.5, AC025766.1, AC026124.1, AC026202.2, AC026202.3, AC026726.1, AC027088.2, AC027279.2, AC027307.3, AC027644.3, AC027801.3, AC034102.3, AC034102.6, AC034198.2, AC044849.1, AC051619.8, AC063962.1, AC064801.1, AC064836.2, AC064836.3, AC067750.1,
AC067751.1, AC067930.1, AC067960.1, AC068234.3, AC068418.1, AC068724.1, AC068790.4, AC069213.1, AC073842.1, AC073896.4, AC073957.1, AC074011.1, AC074044.1, AC074194.1, AC078802.1, AC078846.1, AC078880.1, AC079313.2, AC079447.1, AC083880.1, AC084018.1, AC084211.1, AC084346.1, AC087289.5, AC087521.3,
AC090607.5, AC090617.1, AC090630.1, AC090844.2, AC091045.1, AC091564.6, AC091965.1, AC092675.1, AC092944.1, AC093010.2, AC093503.1, AC093512.1, AC093620.1, AC093732.1, AC095057.2, AC099508.1, AC099684.3, AC100778.3, AC100793.2, AC100835.1, AC100836.1, AC100871.2, AC103702.1, AC104564.2, AC105137.2,
AC106791.2, AC107294.3, AC107373.2, AC108002.1, AC108134.3, AC108448.1, AC108463.2, AC108673.2, AC113398.2, AC114489.1, AC114956.3, AC116348.1, AC117945.1, AC118553.1, AC118755.2, AC121761.2, AC123595.2, AC124067.1, AC124067.2, AC124067.4, AC124276.1, AC124944.1, AC125494.1, AC125603.3, AC126696.1,
AC127002.2, AC127537.1, AC128709.1, AC131212.1, AC133550.3, AC134772.1, AC135048.3, AC135178.4, AC135782.3, AC137579.1, AC138466.1, AC138932.5, AC145207.1, AC145207.2, AC145207.7, AC145285.2, AC145285.6, AC211476.2, AC231533.1, AC233976.1, AC242842.1, AC243547.2, AC243585.2, AC243773.2, AC254629.1,
ACAA1, ACAA2, ACAD9, ACAN, ACAP3, ACBD4, ACBD5, ACBD7, ACE, ACER2, ACHE, ACIN1, ACLY, ACO1, ACO2, ACOT11, ACOT7, ACOX3, ACP2, ACSF2, ACSF3, ACSM3, ACSS1, ACSS2, ACTB,
ACTG1, ACTG1P25, ACTN1, ACTN2, ACTN3, ACTR3C, ACTRT3, ACVR1, ACVR1B, ACVR2B, ACY1, ACYP2, ADAM11, ADAM15, ADAM23, ADAMTS1, ADAMTS18, ADAMTS19, ADAMTS2, ADAMTS3, ADAMTS6, ADAMTS7P4, ADAMTS9, ADAP2, ADARB2,
ADAT2, ADCK2, ADCY3, ADCY4, ADCY7, ADD2, ADD3, ADD3-AS1, ADGRA1, ADGRA2, ADGRB2, ADGRB3, ADGRE2, ADGRE3, ADGRE5, ADGRF3, ADGRF4, ADGRF5, ADGRL3, ADISSP, ADK, ADNP, ADNP2, ADO, ADPRHL1,
ADRA1A, ADRA2A, ADRB1, ADSL, AEBP2, AF106564.1, AF111167.1, AF129075.2, AF129408.1, AF213884.3, AFAP1L2, AFDN, AFF1, AFF3, AFF4, AFF4-DT, AFG2A, AFG3L2, AFMID, AFTPH, AGAP3, AGAP5, AGBL3, AGBL5, AGBL5-AS1,
AGGF1, AGO3, AGPAT1, AGPAT3, AGPAT5, AGPS, AGPS-DT, AGTPBP1, AGXT, AHCY, AHCYL1, AHNAK, AHNAK2, AHSA1, AIG1, AIRIM, AJUBA, AK1, AK4, AK5, AK7, AKAP1, AKAP1-DT, AKAP10, AKAP12,
AKAP13, AKAP19, AKAP5, AKAP7, AKAP9, AKNA, AKR1A1, AKR1B1, AKR1D1, AKT1, AKT2, AKT3, AL020997.2, AL021393.1, AL022313.2, AL023803.3, AL031280.1, AL031710.2, AL034349.1, AL035420.3, AL035425.2, AL035425.4, AL035658.1, AL035701.1, AL049648.1,
AL049651.2, AL050403.2, AL080276.2, AL109811.4, AL117335.1, AL121845.4, AL122125.1, AL132857.1, AL133346.1, AL137009.1, AL137060.3, AL137856.1, AL138689.1, AL138762.1, AL138767.1, AL138767.2, AL138812.1, AL138831.2, AL139246.4, AL139246.5, AL139286.2, AL139412.1, AL157400.5, AL157813.1, AL158055.1,
AL158151.3, AL158211.3, AL160411.1, AL161638.2, AL161756.1, AL161772.1, AL161937.1, AL162412.1, AL162464.1, AL162713.1, AL353708.1, AL354811.1, AL354813.1, AL355075.3, AL355297.2, AL355472.2, AL355482.1, AL355490.2, AL356289.1, AL358115.1, AL358472.4, AL358613.2, AL358933.1, AL359915.1, AL360012.1,
AL360169.1, AL360181.4, AL360268.2, AL390037.1, AL390254.1, AL390816.2, AL391095.3, AL391262.1, AL442128.2, AL449423.1, AL450344.3, AL451042.1, AL451069.2, AL451085.1, AL512288.1, AL512625.2, AL513211.1, AL513542.1, AL583722.4, AL591848.3, AL592146.1, AL592431.1, AL596247.1, AL606970.1, AL645608.2,
AL645608.8, AL645939.4, AL645941.1, AL662791.1, AL663074.1, AL671710.1, AL691432.2, AL731577.1, AL732314.6, AL844908.1, AL928654.2, ALAD, ALCAM, ALDH1A2, ALDH3A2, ALDH6A1, ALDH7A1, ALDOA, ALG1, ALG10, ALG3, ALG5, ALK, ALKBH3-AS1, ALOX12B,
ALOX15, ALOX5, ALPL, AMDHD1, AMH, AMN1, AMN1-AS1, AMPD3, ANAPC10, ANAPC16, ANAPC2, ANAPC5, ANGEL2, ANGPTL2, ANGPTL6, ANK1, ANK2, ANK3, ANKDD1B, ANKMY2, ANKRA2, ANKRD10, ANKRD11, ANKRD11-AS2, ANKRD11-AS3,
ANKRD13A, ANKRD13B, ANKRD13C, ANKRD13C-DT, ANKRD18B, ANKRD19P, ANKRD20A5P, ANKRD22, ANKRD28, ANKRD33B, ANKRD34A, ANKRD36, ANKRD36B, ANKRD36C, ANKRD44, ANKRD46, ANKRD49, ANKRD55-AS1, ANKRD6, ANKRD9, ANKS1B, ANKS3, ANKS6, ANKUB1, ANLN,
ANO4, ANO6, ANO7, ANO8, ANPEP, ANTKMT, ANXA11, ANXA6, ANXA9, AP000317.1, AP000350.5, AP000757.2, AP001172.2, AP001178.1, AP001267.2, AP001363.2, AP001412.1, AP001628.1, AP001893.3, AP002807.1, AP005264.1, AP1AR, AP1B1, AP1G1, AP1G2,
AP1M1, AP1S1, AP1S2, AP1S3, AP2M1, AP2S1, AP3B2, AP3D1, AP3M1, AP3S1, AP3S2, AP4B1, AP5S1, APAF1, APBA1, APBA3, APBB2, APBB3, APC, APEX1, API5, APLF, APLP1, APOBEC3A, APOL2,
APOLD1, APOO, APOOL, APTX, AQP3, AQP6, ARC, AREL1, ARF1, ARF3, ARF5, ARFGAP3, ARG2, ARHGAP12, ARHGAP20, ARHGAP24, ARHGAP26, ARHGAP27, ARHGAP28, ARHGAP32, ARHGAP4, ARHGAP42-AS1, ARHGAP44-AS1, ARHGAP45, ARHGEF10,
ARHGEF17, ARHGEF25, ARHGEF26, ARHGEF26-AS1, ARHGEF3, ARHGEF40, ARHGEF6, ARHGEF7, ARID1A, ARID1B, ARID2, ARID4A, ARID4B, ARID5A, ARID5B, ARIH1, ARK2N, ARL2, ARL2-SNX15, ARL4D, ARL5B, ARL6IP5, ARL6IP6, ARMC3, ARMCX5,
ARMCX5-GPRASP2, ARNT, ARPC5L, ARRB2, ARRDC2, ARRDC4, ARSG, ARSK, ARV1, ARVCF, ASAH1, ASAH2B, ASAP3, ASB1, ASB13, ASB16-AS1, ASCC1, ASCL5, ASF1A, ASGR1, ASIC2, ASIC4, ASNS, ASNSP3, ASPH,
ASPHD1, ASPSCR1, ASRGL1, ASTN2, ATAD2, ATAD3A, ATAT1, ATF3, ATF6B, ATF7IP, ATG12, ATG13, ATG2B, ATG4D, ATG5, ATG7, ATG9B, ATL2, ATMIN, ATN1, ATOSA, ATOSB, ATOX1, ATP10D, ATP11A,
ATP13A2, ATP1A3, ATP1B1, ATP1B2, ATP23, ATP2A1, ATP2A1-AS1, ATP2A2, ATP2A3, ATP2B1, ATP2B4, ATP2C1, ATP4A, ATP5F1A, ATP5IF1, ATP5MC2, ATP5MF, ATP5MF-PTCD1, ATP5MFP1, ATP5MJ, ATP5PD, ATP6V0A1, ATP6V0A2, ATP6V0B, ATP6V0C,
ATP6V0E1, ATP6V0E2, ATP6V0E2-AS1, ATP6V1B2, ATP6V1G1P5, ATP6V1G2, ATP6V1G2-DDX39B, ATP8B2, ATP8B4, ATPAF1, ATPAF2, ATXN1, ATXN2, ATXN2-AS, ATXN2L, ATXN7, ATXN7L1, AUTS2, AVEN, AVPR1A, AXL, AZIN1, B2M, B3GALNT2, B3GALT2,
B3GALT5-AS1, B3GAT3, B3GNT2, B3GNT4, B3GNT5, B4GALNT3, B4GALT6, B9D1, BACH2, BAD, BAG3, BAG6, BAIAP2, BAIAP3, BAK1, BAP1, BARHL1, BARX2, BASP1, BASP1-AS1, BATF2, BAX, BAZ1B, BAZ2A, BBIP1,
BBS12, BBS4, BBX, BCAN-AS2, BCAR1, BCAR3, BCAT1, BCDIN3D, BCDIN3D-AS1, BCKDHA, BCL10, BCL2L11, BCL2L12, BCL2L13, BCL2L2, BCL2L2-PABPN1, BCL6, BCL9, BCL9L, BDKRB2, BDP1, BEND4, BEND5, BET1, BFSP1,
BHLHE22-AS1, BHLHE40, BHLHE41, BICD1, BICD1-AS1, BICD2, BICDL1, BICRA, BICRA-AS2, BICRAL, BIK, BIRC6, BIVM, BLACAT1, BLM, BLOC1S3, BLOC1S6, BLVRA, BMAL1, BMERB1, BMF, BMP1, BMP7, BMPER, BMPR1A,
BMPR2, BNC2, BNIP3L, BOD1, BOD1L1, BPGM, BPTF, BRAP, BRCA1, BRCA2, BRD2, BRD3OS, BRD7, BRD8, BRF1, BRI3, BRINP2, BRME1, BRSK2, BSCL2, BSDC1, BTBD1, BTBD6, BTD, BTF3,
BTF3L4, BTN2A2, BTNL12P, BUB3, BUD13, BUD13-DT, BUD23, BUD31, BX284668.6, BZW1, BZW1-AS1, BZW2, C10orf143, C10orf88, C10orf88B, C10orf95, C10orf95-AS1, C11orf24, C11orf52, C11orf58, C11orf65, C11orf91, C12orf75, C12orf76, C14orf180,
C14orf93, C15orf61, C16orf89, C17orf67, C17orf75, C18orf32, C19orf38, C19orf47, C1GALT1, C1orf105, C1orf116, C1orf122, C1orf21, C1orf21-DT, C1orf35, C1orf53, C1QTNF1, C1QTNF2, C1QTNF8, C1R, C1RL, C20orf141, C21orf58, C22orf23, C22orf39,
C2CD2L, C2CD4A, C2CD5, C2orf15, C3orf80, C4orf46, C5AR1, C5orf22, C5orf47, C6orf118, C6orf52, C6orf58, C6orf62, C8G, C8orf48, C9, C9orf78, CA11, CA5B, CA5BP1, CAAP1, CAB39L, CABP1, CACHD1, CACNA1A,
CACNA1D, CACNA1G, CACNA1G-AS1, CACNA2D1, CACNA2D4, CACNB2, CACNB3, CACNB4, CACNG4, CACTIN, CACTIN-AS1, CACUL1, CADM2, CADPS2, CALCOCO1, CALCOCO2, CALCR, CALD1, CALHM5, CALM1, CALM2, CALM3, CALR, CALY, CAMK2N1,
CAMKV, CAMSAP2, CAMSAP3, CAND1, CAND2, CANT1, CANX, CAPN14, CAPN2, CAPN5, CAPN7, CAPN8, CAPNS1, CAPRIN1, CAPRIN2, CAPZA1, CARD10, CARD9, CARHSP1, CARHSP1-DT, CARS1, CARS2, CASC3, CASP7, CAST,
CASTOR1, CASTOR3P, CATSPERD, CATSPERE, CAV1, CAV2-DT, CBFA2T2, CBLN3, CBR3-AS1, CBR4, CBX1, CBX3, CBX4, CBX5, CBX6, CBX7, CC2D1A, CCAR1, CCAR2, CCBE1, CCDC106, CCDC126, CCDC146, CCDC159, CCDC163,
CCDC169, CCDC169-SOHLH2, CCDC183, CCDC184, CCDC191, CCDC192, CCDC3, CCDC32, CCDC33, CCDC34, CCDC38, CCDC6, CCDC69, CCDC85C, CCDC88A, CCDC90B, CCDC92B, CCDC9B, CCHCR1, CCN1, CCNA1, CCNA2, CCNB1, CCND2, CCND3,
CCNE2, CCNF, CCNG2, CCNL1, CCNL2, CCNO, CCNO-DT, CCNT1, CCNY, CCNYL1, CCPG1, CCR10, CCS, CCSAP, CCT4, CCT6B, CCT7, CCT8, CD274, CD2AP, CD2BP2, CD37, CD55, CD59, CD81,
CD81-AS1, CD82, CD9, CD99, CDADC1, CDC123, CDC14A, CDC14B, CDC16, CDC23, CDC25A, CDC25B, CDC37L1, CDC37L1-DT, CDC42BPA, CDC42BPG, CDC42EP2, CDC42EP4, CDC42SE1, CDC42SE2, CDC50A, CDC6, CDC73, CDCA2, CDCA3,
CDCA5, CDCA7, CDCA7L, CDH13-AS2, CDH23, CDH24, CDH3-AS1, CDHR1, CDHR2, CDIN1, CDIP1, CDIPT, CDIPTOSP, CDK11A, CDK12, CDK14, CDK18, CDK4, CDK5, CDK5R2, CDK5RAP2, CDK5RAP3, CDK8, CDKL5, CDKN1A,
CDKN2A, CDKN2B, CDKN2B-AS1, CDKN2C, CDNF, CDRT15P3, CDT1, CDV3, CEACAM1, CEBPA, CEBPA-DT, CECR3, CELF1, CELF2, CELSR2, CELSR3, CEMIP2, CENATAC, CENPBD1P, CENPN, CENPP, CENPQ, CENPT, CENPU, CENPV,
CENPW, CENPX, CEP104, CEP112, CEP135, CEP152, CEP164, CEP170, CEP170B, CEP19, CEP192, CEP350, CEP41, CEP44, CEP83, CEP85L, CEP95, CEP97, CERCAM, CERK, CERT1, CFAP119, CFAP157, CFAP206, CFAP263,
CFAP298, CFAP298-TCP10L, CFAP410, CFAP52, CFAP54, CFAP61, CFAP68, CFAP73, CFAP74, CFAP96, CFAP99, CFB, CFDP1, CGNL1, CH25H, CHAC1, CHCHD2P1, CHCHD6, CHCT1, CHD1, CHD2, CHD3, CHD4, CHD9, CHDH,
CHEK2, CHFR, CHIC2, CHKB, CHKB-DT, CHLSN, CHML, CHMP4B, CHMP4C, CHORDC1, CHPF, CHPF2, CHPT1, CHRM1, CHRM1-AS1, CHRNA2, CHRNA7, CHRNB4, CHRNE, CHST11, CHST13, CHST15, CHSY3, CHTF18, CHURC1,
CHURC1-FNTB, CIAO1, CIAO3, CIBAR2, CIC, CIDECP1, CILP, CIMAP3, CINP, CIRBP, CIROP, CIROZ, CIRSR, CISD1, CITED1, CITED2, CIZ1, CKAP2L, CKAP5, CKB, CKMT2, CLASP2, CLCN6, CLDN12, CLDN14-AS1,
CLDN7, CLDND2, CLIC1, CLIC3, CLIC4, CLIC5, CLIP1, CLIP2, CLK1, CLK4, CLN3, CLN6, CLN8, CLSPN, CLSTN1, CLSTN3, CLTB, CLTC, CLTCL1, CLU, CLYBL, CMAS, CMC1, CMC2, CMTM3,
CMTM7, CMTR1, CMTR2, CNDP2, CNGA1, CNIH3, CNIH3-AS2, CNKSR2, CNN3, CNNM2, CNOT10, CNOT12, CNOT6, CNOT7, CNOT8, CNP, CNPPD1, CNPY2, CNPY3, CNTN1, CNTN2, CNTNAP1, COA4, COASY, COCH,
COG2, COL13A1, COL14A1, COL16A1, COL4A2, COL5A3, COL6A4P1, COL6A5, COL7A1, COL8A1, COL9A2, COL9A3, COLGALT1, COMMD1, COMMD3, COMMD3-BMI1, COMMD6, COMMD7, COMT, COPA, COPB2-DT, COPS2, COPS4, COPS6, COPS7A,
COPS7B, COPZ1, COPZ2, COQ10A, COQ6, COQ7, COQ7-DT, COQ8B, CORO1C, CORO2A, CORO6, CORO7, CORO7-PAM16, COSMOC, COX11, COX16, COXFA4, COXFA4L2, CPAP, CPE, CPEB1, CPEB2, CPEB4, CPED1, CPLANE2,
CPM, CPNE8, CPNE9, CPT1A, CPVL, CR2, CRABP2, CRCP, CREB3L2, CREB5, CREBL2, CREG2, CRELD1, CREM, CRIP1, CRISPLD1, CRISPLD2, CRKL, CRLF1, CRLF2, CRLF3, CRLS1, CRMP1, CRNKL1, CROCC,
CROCCP2, CRTAP, CRTC2, CRTC3-AS1, CRYBG1, CS, CSAD, CSF1, CSGALNACT1, CSGALNACT2, CSGALNACT2-DT, CSK, CSMD3, CSNK1G3, CSNK2A1, CSPG4, CSRNP3, CSRP1, CSRP1-AS1, CT62, CT75, CTBP1, CTBP2, CTBS, CTDNEP1,
CTH, CTNNAL1, CTNNBIP1, CTR9, CTSA, CTSB, CTSL, CTTN, CTTNBP2, CUEDC1, CUL4A, CUL4B, CUL9, CWC22, CWC25, CWF19L1, CX3CL1, CXADR, CXCL1, CXCR4, CXXC1, CXXC4-AS1, CXXC5, CYB561D1, CYB5D1,
CYB5R3, CYB5R4, CYBA, CYC1, CYGB, CYLD, CYLD-AS1, CYP1B1, CYP26A1, CYP26B1, CYP27B1, CYP2E1, CYP2R1, CYP2S1, CYP2U1, CYP39A1, CYP3A5, CYP3A51P, CYP46A1, CYP4F22, CYP4F3, CYRIB, CYSTM1, CYTH3, CYTIP,
CZIB, CZIB-DT, DAAM2, DAB1, DAB2, DACH2, DACT3-AS1, DALRD3, DAP, DAPK3, DAXX, DBNDD1, DBP, DBR1, DBT, DCAF11, DCAF5, DCAF6, DCDC2, DCHS2, DCLK1, DCLRE1A, DCLRE1B, DCTN1, DCTN2,
DCTPP1, DCUN1D3, DCUN1D4, DDHD1, DDHD2, DDIT4, DDR1, DDX1, DDX11, DDX11-AS1, DDX17, DDX18, DDX19A, DDX19A-DT, DDX19B, DDX20, DDX24, DDX28, DDX39A, DDX46, DDX5, DDX50, DDX51, DDX54, DDX55,
DDX59, DEAF1, DEDD, DEF8, DEFB1, DEGS1, DEMA1, DENND1A, DENND1B, DENND1C, DENND2B, DENND3, DENND3-AS1, DENND4B, DENND6A-DT, DENR, DEPDC1B, DEPP1, DEPTOR, DERL3, DFFB, DGAT2, DGAT2-DT, DGCR2, DGCR8,
DGKE, DGKZ, DGUOK-AS1, DHFR, DHFR2, DHH-AS1, DHODH, DHPS, DHRS11, DHRS13, DHRS3, DHRS4-AS1, DHRS4L1, DHRS7, DHTKD1, DHX29, DHX30, DHX35, DHX36, DHX57, DHX58, DHX8, DHX9, DIAPH1, DIAPH3,
DIDO1, DIP2B, DIRAS2, DIRC3, DIS3L, DIS3L2, DISC1, DISP2, DIXDC1, DKFZP434A062, DLAT, DLC1, DLEU1-AS1, DLEU2, DLG2, DLG3, DLG4, DLL3, DLL4, DLX2, DLX2-DT, DLX6, DMKN, DMTF1, DMTF1-AS1,
DMXL1, DNAAF10, DNAAF19, DNAAF3, DNAAF9, DNAH11, DNAH2, DNAI1, DNAI3, DNAJA3, DNAJB12, DNAJB2, DNAJB4, DNAJB6, DNAJB9, DNAJC1, DNAJC12, DNAJC17, DNAJC18, DNAJC19, DNAJC25, DNAJC25-GNG10, DNAJC27, DNAJC27-AS1, DNAJC6,
DNAJC9-AS1, DNM1, DNM3, DNMBP, DNMT1, DNPH1, DNTTIP1, DNTTIP2, DOC2A, DOCK11, DOCK9, DOK1, DONSON, DOP1A, DOP1B, DPAGT1, DPCD, DPEP1, DPF3, DPH1, DPH5, DPH5-DT, DPH6, DPH6-DT, DPP8,
DPY19L2P3, DPY19L4, DPYSL2, DPYSL3, DPYSL5, DRAXIN, DRC10, DRC4, DRC5, DRG1, DRG2, DROSHA, DSCAML1, DSE, DST, DSTN, DSTYK, DTD1, DTNA, DTNBP1, DUS1L, DUS3L, DUSP1, DUSP10, DUSP12,
DUSP14, DUSP16, DUSP19, DUSP4, DUSP6, DXO, DYNC2I1, DYNC2I2, DYNLRB1, DYRK1A, DYRK2, DYRK3, DYSF, DZIP1, DZIP1L, E2F2, E2F7, E4F1, EAF2, EBAG9, EBF2, ECE1, ECE2, ECH1, ECHDC1,
ECHDC2, ECM1, ECT2, EDA, EDARADD, EDC3, EDC4, EDEM1, EDEM2, EDEM3, EDF1, EDN1, EEF1A1, EEF1AKMT3, EEF1D, EEF1E1, EEF2, EFCAB11, EFCAB14, EFCAB14-AS1, EFCAB5, EFCAB7, EFCAB8, EFEMP2, EFHC1,
EFNA1, EFNA5, EFNB3, EFTUD2, EGFR, EGLN2, EGR3, EHBP1, EHBP1L1, EHD3, EHD4, EHHADH, EHMT2, EID1, EIF2AK4, EIF2S3, EIF3D, EIF3F, EIF3G, EIF3H, EIF4A1, EIF4A3, EIF4E, EIF4E2, EIF4EBP2,
EIF4G2, EIF4H, EIF5A2, EIF5B, EIF6, ELANE, ELAPOR1, ELAPOR2, ELAVL1, ELAVL2, ELF1, ELFN1-AS1, ELK4, ELL, ELL3, ELMO1, ELN, ELOA, ELOA-AS1, ELOF1, ELOVL1, ELOVL2-AS1, ELP2, ELP3, ELP5,
EMB, EMC3, EMC4, EMC7, EMC9, EMD, EMG1, EMG1-1, EML1, EML2, EMX2, EMX2OS, ENAH, ENC1, ENDOU, ENKD1, ENKUR, ENOPH1, ENOX1, ENPP4, ENPP5, ENSG00000004866, ENSG00000112541, ENSG00000116957, ENSG00000119812,
ENSG00000120341, ENSG00000137843, ENSG00000139323, ENSG00000141979, ENSG00000144785, ENSG00000145979, ENSG00000149557, ENSG00000151067, ENSG00000151327, ENSG00000156273, ENSG00000158747, ENSG00000159216, ENSG00000159239, ENSG00000164053, ENSG00000166272, ENSG00000167774, ENSG00000167807, ENSG00000168852, ENSG00000175170, ENSG00000176124, ENSG00000176700, ENSG00000176933, ENSG00000177337, ENSG00000178636, ENSG00000180385,
ENSG00000181222, ENSG00000183586, ENSG00000184220, ENSG00000186184, ENSG00000186301, ENSG00000186369, ENSG00000188002, ENSG00000188185, ENSG00000188365, ENSG00000196295, ENSG00000196605, ENSG00000197182, ENSG00000197185, ENSG00000197536, ENSG00000197912, ENSG00000197943, ENSG00000198106, ENSG00000198948, ENSG00000199815, ENSG00000203706, ENSG00000204055, ENSG00000204422, ENSG00000204685, ENSG00000205622, ENSG00000205625,
ENSG00000205794, ENSG00000206120, ENSG00000206145, ENSG00000206828, ENSG00000212978, ENSG00000213028, ENSG00000213172, ENSG00000213761, ENSG00000213981, ENSG00000214369, ENSG00000214433, ENSG00000214439, ENSG00000214796, ENSG00000214826, ENSG00000214999, ENSG00000215486, ENSG00000215878, ENSG00000215905, ENSG00000217041, ENSG00000217746, ENSG00000217801, ENSG00000219993, ENSG00000223478, ENSG00000223635, ENSG00000223653,
ENSG00000223768, ENSG00000223797, ENSG00000223799, ENSG00000223804, ENSG00000223813, ENSG00000224032, ENSG00000224260, ENSG00000224311, ENSG00000224312, ENSG00000224321, ENSG00000224407, ENSG00000224436, ENSG00000224579, ENSG00000224786, ENSG00000224886, ENSG00000224888, ENSG00000224897, ENSG00000225039, ENSG00000225138, ENSG00000225675, ENSG00000225779, ENSG00000225850, ENSG00000225938, ENSG00000225979, ENSG00000226133,
ENSG00000226435, ENSG00000226478, ENSG00000226510, ENSG00000226515, ENSG00000226580, ENSG00000226856, ENSG00000227036, ENSG00000227110, ENSG00000227295, ENSG00000227398, ENSG00000227487, ENSG00000227540, ENSG00000227589, ENSG00000227644, ENSG00000227775, ENSG00000227813, ENSG00000227946, ENSG00000228065, ENSG00000228144, ENSG00000228175, ENSG00000228323, ENSG00000228327, ENSG00000228340, ENSG00000228350, ENSG00000228477,
ENSG00000228481, ENSG00000228530, ENSG00000228624, ENSG00000228791, ENSG00000228835, ENSG00000228903, ENSG00000229407, ENSG00000229473, ENSG00000229539, ENSG00000229666, ENSG00000229782, ENSG00000229862, ENSG00000229931, ENSG00000230021, ENSG00000230084, ENSG00000230294, ENSG00000230555, ENSG00000230570, ENSG00000230910, ENSG00000231188, ENSG00000231207, ENSG00000231292, ENSG00000231424, ENSG00000231441, ENSG00000231802,
ENSG00000232022, ENSG00000232185, ENSG00000232298, ENSG00000232654, ENSG00000232909, ENSG00000233044, ENSG00000233225, ENSG00000233396, ENSG00000233405, ENSG00000233483, ENSG00000233492, ENSG00000233639, ENSG00000233806, ENSG00000233937, ENSG00000234060, ENSG00000234076, ENSG00000234784, ENSG00000234789, ENSG00000235079, ENSG00000235084, ENSG00000235189, ENSG00000235214, ENSG00000235237, ENSG00000235354, ENSG00000235371,
ENSG00000235501, ENSG00000235647, ENSG00000235785, ENSG00000235790, ENSG00000235910, ENSG00000236056, ENSG00000236274, ENSG00000236617, ENSG00000237166, ENSG00000237301, ENSG00000237352, ENSG00000237499, ENSG00000237601, ENSG00000237786, ENSG00000237863, ENSG00000237945, ENSG00000238045, ENSG00000238123, ENSG00000239332, ENSG00000239552, ENSG00000239911, ENSG00000240063, ENSG00000240790, ENSG00000240875, ENSG00000241098,
ENSG00000241690, ENSG00000242162, ENSG00000242337, ENSG00000242602, ENSG00000243479, ENSG00000243766, ENSG00000244300, ENSG00000244361, ENSG00000244560, ENSG00000244573, ENSG00000244619, ENSG00000244649, ENSG00000245112, ENSG00000245281, ENSG00000245526, ENSG00000245694, ENSG00000245904, ENSG00000245958, ENSG00000246323, ENSG00000246560, ENSG00000246889, ENSG00000247324, ENSG00000248015, ENSG00000248092, ENSG00000248227,
ENSG00000248275, ENSG00000248585, ENSG00000248587, ENSG00000248727, ENSG00000248807, ENSG00000248909, ENSG00000249069, ENSG00000249112, ENSG00000249249, ENSG00000249352, ENSG00000249421, ENSG00000249494, ENSG00000249572, ENSG00000249673, ENSG00000249679, ENSG00000249738, ENSG00000249776, ENSG00000249819, ENSG00000249898, ENSG00000250299, ENSG00000250343, ENSG00000250519, ENSG00000250629, ENSG00000250634, ENSG00000250654,
ENSG00000250770, ENSG00000250825, ENSG00000250900, ENSG00000250979, ENSG00000251151, ENSG00000251450, ENSG00000251537, ENSG00000251682, ENSG00000252139, ENSG00000252211, ENSG00000253172, ENSG00000253320, ENSG00000253330, ENSG00000253410, ENSG00000253445, ENSG00000253603, ENSG00000253615, ENSG00000253618, ENSG00000253623, ENSG00000253630, ENSG00000253633, ENSG00000253695, ENSG00000253720, ENSG00000254348, ENSG00000254427

Factor: ZBTB42 (zinc finger and BTB domain containing 42)
